Organism: Homo sapiens
Source: Harmonizome dataset HMDB Metabolites of Enzymes
Set type: metabolite
Association: protein-metabolite associations by manual literature curation
Measurement: association by literature curation

Genes (34):
- APOA1 (apolipoprotein A1)
- APOA4 (apolipoprotein A4)
- APOA5 (apolipoprotein A5)
- APOB (apolipoprotein B)
- APOC3 (apolipoprotein C3)
- APOE (apolipoprotein E)
- CD36 (CD36 molecule (CD36 blood group))
- CEL (carboxyl ester lipase)
- CES1 (carboxylesterase 1)
- CETP (cholesteryl ester transfer protein)
- CPT1A (carnitine palmitoyltransferase 1A)
- CPT1B (carnitine palmitoyltransferase 1B)
- CPT2 (carnitine palmitoyltransferase 2)
- DGAT1 (diacylglycerol O-acyltransferase 1)
- DGAT2 (diacylglycerol O-acyltransferase 2)
- LIPA (lipase A, lysosomal acid type)
- LIPC (lipase C, hepatic type)
- LIPE (lipase E, hormone sensitive type)
- LIPF (lipase F, gastric type)
- LIPG (lipase G, endothelial type)
- LPL (lipoprotein lipase)
- MGLL (monoglyceride lipase)
- MOGAT1 (monoacylglycerol O-acyltransferase 1)
- MOGAT2 (monoacylglycerol O-acyltransferase 2)
- MOGAT3 (monoacylglycerol O-acyltransferase 3)
- MTTP (microsomal triglyceride transfer protein)
- P4HB (prolyl 4-hydroxylase subunit beta)
- PLB1 (phospholipase B1)
- PNLIP (pancreatic lipase)
- PNLIPRP1 (pancreatic lipase related protein 1)
- PNLIPRP2 (pancreatic lipase related protein 2 (gene/pseudogene))
- PNPLA3 (patatin like domain 3, 1-acylglycerol-3-phosphate O-acyltransferase)
- PNPLA4 (patatin like domain 4, phospholipase and triacylglycerol lipase)
- SLC27A1 (solute carrier family 27 member 1)

Gene list: TG(22:0/20:2n6/20:5(5Z,8Z,11Z,14Z,17Z))
Link: http://www.hmdb.ca/metabolites/HMDB46702
